Organism: Homo sapiens
Source: Harmonizome dataset GO Cellular Component Annotations 2023
Set type: cellular component
Association: gene-cellular component associations from curated gene annotations
Measurement: association by literature curation

Genes (20):
COX6C, COX6A2, COXFA4L2, COX8A, COX7A2, COX5A, COX5B, COX7B2, COX7B, MTCO2P12, UQCRFS1, COX7C, COX8C, COX6B1, COXFA4L3, COXFA4, COX6A1, COX4I1, COX4I2, UQCRC2

Gene list: respiratory chain complex IV
A part of the respiratory chain, containing the 13 polypeptide subunits of cytochrome c oxidase, including cytochrome a and cytochrome a3. Catalyzes the oxidation of reduced cytochrome c by dioxygen (O2). (Gene Ontology, GO_0045277)
Link: http://amigo.geneontology.org/amigo/term/GO:0045277
